nucleus (part 1 of 2)
Homo sapiens, Harmonizome dataset LOCATE Curated Protein Localization Annotations

A membrane-bounded organelle of eukaryotic cells in which chromosomes are housed and replicated. In most cells, the nucleus contains all of the cell's chromosomes except the organellar chromosomes, and is the site of RNA synthesis and processing. In some species, or in specialized cell types, RNA metabolism or DNA replication may be absent. (Gene Ontology, GO_0005634)

Link: http://locate.imb.uq.edu.au/searchpages/HumanGO:0005634.shtml
Set type: cellular component
Association: protein-cellular component associations from low-throughput or high-throughput protein localization assays
Measurement: association by data aggregation

Genes (3990):
A1CF, AAAS, AARS1, AATF, ABHD11, ABHD14B, ABI2, ABL1, ABRA, ABT1, ACACB, ACD, ACIN1, ACOT7, ACTB, ACTC1, ACTL6A, ACTL6B, ACTN4, ACYP2, ADAM10, ADAMTS13, ADAP1, ADAP2, ADAR,
ADARB1, ADARB2, ADD2, ADH5, ADI1, ADIG, ADK, ADNP, ADNP2, ADPGK, ADPRS, ADRM1, AEBP2, AFDN, AFF1, AFF2, AFF3, AFF4, AFMID, AGAP2, AGBL5, AGFG1, AGGF1, AGTPBP1, AHCTF1,
AHDC1, AHNAK, AHNAK2, AHR, AHRR, AIF1, AIF1L, AIFM1, AIFM3, AIMP1, AIMP2, AIPL1, AIRE, AJUBA, AKAP1, AKAP13, AKAP6, AKAP8, AKAP8L, AKIP1, AKNA, AKR1C3, AKT1, AKT1S1, AKT2,
AKT3, ALDH3A1, ALKBH1, ALKBH2, ALKBH3, ALOX15B, ALOX5, ALOX5AP, ALPI, ALPK3, ALX1, ALX3, ALX4, ALYREF, AMACR, AMIGO2, ANAPC11, ANAPC4, ANG, ANK1, ANK2, ANKH, ANKLE1, ANKRD1, ANKRD11,
ANKRD12, ANKRD17, ANKRD2, ANKRD23, ANKRD37, ANKS1B, ANKS3, ANLN, ANP32A, ANP32B, ANP32CP, ANP32E, ANXA1, ANXA11, ANXA2, ANXA4, ANXA5, ANXA7, AP2A1, APAF1, APBB1, APBB2, APBB3, APC, APC2,
APEX1, APEX2, API5, APLF, APLP2, APOBEC1, APOBEC3G, APOLD1, APP, APTX, AR, ARFIP2, ARGFX, ARHGAP17, ARHGAP35, ARHGAP39, ARHGEF11, ARHGEF3, ARID1A, ARID1B, ARID2, ARID3A, ARID3B, ARID4A, ARID4B,
ARID5A, ARID5B, ARIH1, ARIH2, ARL13B, ARL3, ARL4A, ARL4C, ARL5A, ARL6IP4, ARMC2, ARNT, ARNT2, ARPC3, ARRB1, ARRB2, ART1, ARVCF, ARX, ASB8, ASCC1, ASCC2, ASCC3, ASCL1, ASCL2,
ASCL3, ASF1A, ASF1B, ASH1L, ASH2L, ASPM, ASPSCR1, ASS1, ASXL1, ATAD3A, ATAD3B, ATAD3C, ATE1, ATF1, ATF2, ATF3, ATF4, ATF5, ATF6, ATF6B, ATF7, ATF7IP, ATG10, ATG4B, ATM,
ATMIN, ATN1, ATOH1, ATOSB, ATP5F1B, ATR, ATRIP, ATRX, ATXN1, ATXN2L, ATXN3, ATXN7, AURKA, AURKB, AVEN, AVP, AXIN1, AZU1, BABAM1, BABAM2, BACC1, BACH1, BACH2, BAG1, BAG2,
BAG6, BAHCC1, BAIAP2, BANF1, BANF2, BANP, BAP1, BARD1, BARHL1, BARHL2, BARX1, BARX2, BASP1, BATF, BAX, BAZ1A, BAZ1B, BAZ2A, BAZ2B, BBS5, BBX, BCAS2, BCAS3, BCCIP, BCL11A,
BCL11B, BCL2, BCL2L1, BCL2L11, BCL2L13, BCL2L2, BCL3, BCL6, BCL6B, BCL9, BCLAF1, BCOR, BCR, BDP1, BECN1, BEGAIN, BEX3, BGLAP, BHLHA15, BHLHE22, BHLHE23, BHLHE40, BHLHE41, BIK, BIN1,
BIRC5, BIRC6, BIRC7, BKGD, BLM, BLMH, BLVRA, BLZF1, BMAL1, BMAL2, BMI1, BMP2K, BMS1, BNC1, BNC2, BNIP3L, BOLL, BOP1, BPTF, BPY2B, BRCA1, BRCA2, BRCC3, BRD1, BRD2,
BRD3, BRD4, BRD7, BRD8, BRDT, BRF1, BRF2, BRIX1, BRMS1L, BRPF1, BRPF3, BRSK1, BRSK2, BRWD1, BSN, BTAF1, BTBD1, BTBD10, BTBD2, BTBD7, BTF3, BTG2, BTK, BUB1, BUB1B,
BUB3, BUD23, BUD31, BYSL, BZW1, BZW2, C19orf47, C19orf53, C1D, C1orf35, C1QBP, C1QTNF12, C1QTNF3, C2CD4A, C2CD4B, C6orf62, CA2, CA9, CABIN1, CABLES1, CABYR, CACNA1F, CACNB3, CACYBP, CADPS2,
CAGE1, CALB1, CALB2, CALCOCO1, CALCOCO2, CALM1, CALML3, CALML6, CAMK1, CAMK1D, CAMK2A, CAMK2D, CAMK2G, CAMK4, CAMKK1, CAMKK2, CAMKV, CAMLG, CAMTA1, CAND1, CAPG, CAPN1, CAPN10, CAPN15, CAPN3,
CAPN7, CAPN9, CARD19, CARD6, CARD8, CARF, CARM1, CASC3, CASK, CASP10, CASP2, CASP6, CASP7, CASP8, CASP8AP2, CASP9, CAST, CASZ1, CATSPER3, CBFA2T2, CBFA2T3, CBFB, CBL, CBLC, CBS,
CBX1, CBX2, CBX3, CBX4, CBX5, CBX6, CBX7, CBX8, CBY1, CC2D1A, CCAR2, CCDC110, CCDC17, CCDC59, CCDC6, CCDC86, CCHCR1, CCIN, CCL27, CCNA1, CCNA2, CCNB1, CCNB1IP1, CCNB3, CCNC,
CCND1, CCND2, CCND3, CCNDBP1, CCNE1, CCNE2, CCNF, CCNG1, CCNG2, CCNH, CCNK, CCNL1, CCNL2, CCNO, CCNQ, CCNT1, CCNT2, CCNY, CCS, CCT2, CD38, CD3E, CD68, CDA, CDAN1,
CDC14A, CDC14B, CDC14C, CDC23, CDC25A, CDC25B, CDC25C, CDC34, CDC40, CDC45, CDC5L, CDC6, CDC7, CDC73, CDCA4, CDCA7, CDCA7L, CDCA8, CDK1, CDK11A, CDK11B, CDK12, CDK13, CDK14, CDK19,
CDK2, CDK20, CDK2AP1, CDK3, CDK4, CDK5, CDK6, CDK7, CDK8, CDK9, CDKL2, CDKL3, CDKN1A, CDKN1B, CDKN1C, CDKN2A, CDKN2AIP, CDKN2C, CDKN2D, CDKN3, CDR2, CDX1, CDX2, CDX4, CDY1,
CDY2B, CDYL, CEBPA, CEBPB, CEBPD, CEBPE, CEBPG, CEBPZ, CECR2, CELF1, CELF2, CELF3, CELF4, CELF5, CENPA, CENPB, CENPBD1P, CENPC, CENPF, CENPH, CENPK, CENPM, CENPU, CENPV, CEP57,
CERKL, CERS4, CETN2, CFAP184, CFAP263, CFL1, CFL2, CGGBP1, CHAF1A, CHAF1B, CHAMP1, CHAT, CHCHD1, CHD1, CHD1L, CHD3, CHD4, CHD6, CHD7, CHD8, CHEK2, CHFR, CHMP2A, CHMP2B, CHMP3,
CHN2, CHRAC1, CHRNA6, CHTF18, CHTF8, CHURC1, CIAO1, CIB2, CIDEB, CIITA, CILK1, CIRBP, CIRSR, CIT, CITED1, CITED2, CITED4, CIZ1, CLASP1, CLC, CLCC1, CLCN1, CLIC2, CLIC3, CLIC4,
CLK1, CLK2, CLK3, CLK3P1, CLK4, CLN3, CLOCK, CLSPN, CLU, CMAS, CMSS1, CNN2, CNNM1, CNNM2, CNNM3, CNNM4, CNOT1, CNOT2, CNOT3, CNOT4, CNOT6, CNOT7, CNOT8, CNOT9, COA4,
COA6, COIL, COL6A6, COMMD7, COP1, COPS2, COPS5, COPS6, COPS7A, COPS8, COQ7, CORO2A, COX4I1, COXFA4L3, CPAP, CPD, CPSF1, CPSF2, CPSF3, CPSF4, CR2, CRABP2, CREB1, CREB3, CREB3L1,
CREB3L2, CREB3L3, CREB5, CREBBP, CREBL2, CREBZF, CREG1, CREM, CRIP2, CRIP3, CRK, CRKL, CRMP1, CRNKL1, CRP, CRTC1, CRTC2, CRX, CRY1, CRY2, CRYAA, CRYBA1, CRYBA4, CRYGC, CRYGD,
CSDC2, CSE1L, CSNK1A1, CSNK1A1L, CSNK1E, CSNK1G3, CSNK2A1, CSNK2A2, CSNK2B, CSRNP1, CSRP1, CSRP2, CSRP3, CSTB, CSTF1, CSTF2, CSTF2T, CSTF3, CSTPP1, CTBP1, CTBP2, CTCF, CTCFL, CTDP1, CTDSP2,
CTNNB1, CTNNBIP1, CTNNBL1, CTNND1, CTSE, CTSH, CTU2, CUL1, CUL3, CUL4A, CUL5, CUX1, CUX2, CWC27, CXXC1, CXXC5, CYB5R4, CYCS, CYFIP1, CYGB, CYLD, CYP3A4, CYRIA, CYTH1, CYTH2,
DACH1, DACT1, DALRD3, DAP3, DAPK3, DAXX, DAZ1, DAZ2, DAZ3, DAZ4, DAZAP1, DAZL, DBF4, DBF4B, DBP, DBR1, DBX2, DCAF10, DCAF13, DCAF6, DCANP1, DCK, DCLRE1A, DCLRE1B, DCLRE1C,
DCP1A, DCP2, DCPS, DCTN3, DCUN1D4, DDB1, DDB2, DDI2, DDIT4, DDX1, DDX11, DDX17, DDX18, DDX19A, DDX19B, DDX20, DDX23, DDX24, DDX27, DDX28, DDX39A, DDX39B, DDX3X, DDX42, DDX43,
DDX46, DDX47, DDX5, DDX51, DDX52, DDX53, DDX54, DDX55, DDX56, DDX59, DDX6, DEAF1, DEDD, DEDD2, DEFB118, DEK, DENND4A, DEPTOR, DET1, DFFA, DFFB, DGCR6, DGCR6L, DGCR8, DGKA,
DGKD, DGKI, DGKQ, DGKZ, DHFR, DHRS2, DHX15, DHX16, DHX38, DHX40, DHX8, DHX9, DIDO1, DIMT1, DIP2A, DIS3, DISC1, DKC1, DLL1, DLX1, DLX2, DLX3, DLX4, DLX5, DLX6,
DMAP1, DMBX1, DMC1, DMRT1, DMRT2, DMRTB1, DMTF1, DNAAF4, DNAAF5, DNAJA1, DNAJA2, DNAJA3, DNAJB2, DNAJB5, DNAJB6, DNAJC6, DNAJC7, DNASE1L3, DNASE2, DNASE2B, DNMT1, DNMT3A, DNMT3B, DNMT3L, DNPH1,
DNTT, DNTTIP1, DNTTIP2, DOCK8, DPF3, DPH1, DPH3, DPPA3, DPRX, DPYSL2, DR1, DRAP1, DRC7, DROSHA, DSN1, DSP, DST, DTD1, DTL, DTNA, DTNBP1, DTX1, DTX3L, DUSP10, DUSP11,
DUSP14, DUSP16, DUSP18, DUSP3, DUSP4, DUSP5, DUSP6, DUT, DUX3, DUX4L1, DUX4L17, DUX4L8, DUXA, DYNC1H1, DYNC1I2, DYNLL1, DYRK1A, DYRK1B, DYRK2, DYRK3, DZIP1, E2F1, E2F2, E2F3, E2F4,
E2F5, E2F6, E2F7, E2F8, E4F1, EAF1, EAF2, EBF1, EBF2, EBF4, ECH1, ECSIT, ECT2, EDC4, EDF1, EEA1, EED, EEF1A1, EEF1A2, EEF1AKMT3, EEFSEC, EEPD1, EFCAB6, EFTUD2, EGF,
EGLN2, EGLN3, EGR1, EGR3, EHD3, EHF, EHMT1, EHMT2, EID2, EIF1AX, EIF1B, EIF2AK2, EIF2S1, EIF3F, EIF4A1, EIF4A3, EIF4E, EIF4EBP1, EIF4EBP3, EIF4ENIF1, EIF4G1, EIF5A, EIF5A2, EIF5B, EIF6,
ELAC1, ELAVL1, ELAVL2, ELF1, ELF2, ELF5, ELK1, ELK3, ELK4, ELL, ELL2, ELL3, ELOA, ELOA2, ELOA3P, ELOB, ELOC, ELOF1, ELP2, ELP3, ELP4, EMC2, EMD, EMG1, EMSY,
EN1, EN2, EOLA1, EOMES, EP300, EP400, EPAS1, EPB41, EPB41L1, EPB41L2, EPHX1, EPM2A, EPN1, EPS15, EPS8, ERBB4, ERBIN, ERCC1, ERCC2, ERCC4, ERCC5, ERCC6, ERCC6L2, ERCC8, ERG,
ERGIC2, ERH, ERI2, ERLIN2, ERN1, ERN2, ESCO1, ESCO2, ESF1, ESPL1, ESR1, ESR2, ESRP1, ESRP2, ESRRB, ESRRG, ESS2, ETHE1, ETS1, ETS2, ETV1, ETV2, ETV3, ETV5, ETV6,
ETV7, EVX1, EWSR1, EXO1, EXOC5, EXOC8, EXOSC1, EXOSC2, EXOSC3, EXOSC4, EXOSC5, EXOSC7, EXOSC8, EXOSC9, EXTL3, EYA1, EYA2, EYA3, EYA4, EZH2, FAAP24, FAF1, FAM107B, FAM133B, FAM184A,
FAM193A, FAM32A, FAM3B, FAM50A, FAM90A1, FAM9B, FAM9C, FANCA, FANCC, FANCD2, FANCF, FANCG, FANCM, FAR1, FASTK, FBH1, FBXO11, FBXO25, FBXO31, FBXO32, FBXO38, FBXO5, FBXO7, FBXW7, FEN1,
FER, FES, FGF1, FGF12, FGF14, FGF18, FGF2, FGFR1, FGFR2, FGFR3, FGFRL1, FHIP1B, FHIT, FHL2, FHL3, FHL5, FIBP, FIGLA, FIP1L1, FKBP3, FKBP4, FLG, FLI1, FLII, FMC1-LUC7L2,
FNBP1, FNTA, FNTB, FOS, FOSL1, FOSL2, FOXA1, FOXA2, FOXB1, FOXC1, FOXC2, FOXD2, FOXD3, FOXD4, FOXE3, FOXF1, FOXG1, FOXI1, FOXJ2, FOXJ3, FOXK1, FOXK2, FOXL2, FOXM1, FOXN2,
FOXN3, FOXO1, FOXO4, FOXP1, FOXP2, FOXP3, FOXP4, FOXR1, FRA10AC1, FRAT1, FRAT2, FRG1, FRK, FSTL3, FTSJ3, FUBP1, FUBP3, FUS, FXR1, FXR2, FYB1, FYRD1, FZR1, G3BP1, GABARAPL1,
GABARAPL2, GABPA, GABPB1, GADD45A, GADD45B, GADD45G, GAL, GAPDH, GAR1, GAREM1, GATA1, GATA3, GATA4, GATA5, GATA6, GATAD1, GATAD2A, GATAD2B, GBX2, GCFC2, GCK, GCKR, GCM1, GCM2, GCNA,
GCOM1, GDPGP1, GEMIN2, GEMIN4, GEMIN5, GEMIN6, GEMIN7, GEN1, GET1, GET3, GET4, GFER, GFI1, GFRA1, GGNBP2, GHRHR, GID8, GINS2, GINS4, GIT2, GLI2, GLI3, GLI4, GLIS1, GLIS2,
GLOD4, GLRX2, GLS2, GMEB1, GMEB2, GNAI1, GNAS, GNAZ, GNB5, GNL3, GOLGA3, GOLM2, GON4L, GPATCH3, GPATCH4, GPBP1, GPHN, GPN1, GPN3, GPRASP2, GPS1, GPS2, GPSM2, GRB2, GRHL1,
GRHL3, GRK5, GRWD1, GSC, GSC2, GSTK1, GSTO1, GSTT1, GSX1, GSX2, GTF2A1, GTF2A1L, GTF2A2, GTF2E2, GTF2F1, GTF2F2, GTF2H1, GTF2H2, GTF2H3, GTF2H4, GTF2H5, GTF2I, GTF2IRD1, GTF2IRD2, GTF2IRD2B,
GTF3C1, GTF3C2, GTF3C3, GTF3C4, GTF3C5, GTPBP10, GTPBP3, GTPBP4, GZF1, GZMB, H1-0, H1-10, H1-3, H1-4, H1-6, H2AB1, H2AB2, H2AC11, H2AC14, H2AC8, H2AJ, H2AX, H2AZ2, H2BC1, H2BC11,
H2BC12L, H2BC14, H2BC15, H2BC17, H2BC26, H3C1, H3C15, H4C1, H4C16, H4C7, HABP4, HAND2, HARS2, HASPIN, HAT1, HAUS7, HBB, HBD, HBE1, HBP1, HCFC1, HCFC1R1, HDAC1, HDAC10, HDAC11,
HDAC2, HDAC3, HDAC4, HDAC5, HDAC6, HDAC7, HDAC8, HDAC9, HDGF, HDGFL2, HDGFL3, HDHD2, HDLBP, HEATR1, HEBP2, HELB, HELQ, HELT, HELZ, HELZ2, HEMGN, HEPN1, HES2, HES4, HES7,
HESX1, HEXIM1, HEY1, HEY2, HEYL, HHATL, HIC1, HIC2, HIF1A, HIF3A, HINFP, HINT1, HIPK1, HIPK2, HIPK3, HIRA, HIRIP3, HIVEP1, HIVEP2, HIVEP3, HLTF, HMBOX1, HMG20A, HMG20B, HMGA1,
HMGA2, HMGB1, HMGB1P1, HMGB2, HMGB3, HMGN1, HMGN2, HMGN3, HMGN5, HMGXB4, HMMR, HMX2, HNF1A, HNF1B, HNF4A, HNF4G, HNRNPA0, HNRNPA1, HNRNPA1L3, HNRNPA2B1, HNRNPAB, HNRNPC, HNRNPD, HNRNPDL, HNRNPF,
HNRNPH1, HNRNPH2, HNRNPH3, HNRNPK, HNRNPL, HNRNPLL, HNRNPM, HNRNPR, HNRNPU, HNRNPUL1, HOMER1, HOMER2, HOMEZ, HOOK3, HOPX, HORMAD1, HOXA1, HOXA10, HOXA11, HOXA13, HOXA2, HOXA3, HOXA4, HOXA5, HOXA6,
HOXA7, HOXA9, HOXB2, HOXB3, HOXB4, HOXB5, HOXB6, HOXB7, HOXB8, HOXB9, HOXC10, HOXC11, HOXC12, HOXC13, HOXC4, HOXC5, HOXC6, HOXC8, HOXC9, HOXD10, HOXD11, HOXD12, HOXD8, HOXD9, HP1BP3,
HPCA, HPCAL4, HPF1, HPSE, HR, HSBP1, HSD17B12, HSF1, HSF2BP, HSF4, HSFX2, HSFY1, HSFY2, HSP90AA1, HSP90AB1, HSPA1L, HSPA2, HSPA6, HSPA8, HSPB1, HSPB2, HSPB8, HSPB9, HTT, HUS1,
HUWE1, HYCC2, IARS1, ICE2, ICE2P2, ID1, ID2, ID3, IER3, IER5, IFFO1, IFI16, IFRD1, IFRD2, IFT172, IFT38, IGBP1, IGF2-AS, IGF2BP1, IGF2BP3, IGF2R, IGFBP3, IGFBP5, IGHMBP2, IKBKG,
IKZF1, IKZF3, IKZF4, IL15, IL16, IL4I1, ILF2, ILF3, IMP3, IMP4, INCA1, INCENP, ING1, ING2, ING3, ING4, ING5, INO80, INSM2, INSR, INTS10, INTS11, INTS2, INTS6, INVS,
IP6K1, IP6K2, IPMK, IPO11, IPO13, IPO4, IPO5, IPO8, IRAK1, IRAK1BP1, IRF1, IRF2, IRF2BP2, IRF2BPL, IRF4, IRF5, IRF6, IRF7, IRF8, IRF9, IRX1, IRX2, IRX4, IRX5, ISCA1,
ISCU, ISG20, ISG20L2, ISL1, ISL2, ISX, ISY1-RAB43, ITGB1BP1, ITGB3BP, ITK, JAK2, JARID2, JAZF1, JDP2, JMJD1C, JPT1, JPT2, JRK, JRKL, JUN, JUNB, KALRN, KANSL1, KAT14, KAT2B,
KAT5, KAT6A, KAT6B, KAT8, KATNBL1, KAZN, KBTBD8, KCMF1, KCNIP2, KCNIP3, KCNIP4, KCNJ12, KCNJ14, KCNN3, KCTD13, KDM1A, KDM2A, KDM2B, KDM3B, KDM4C, KDM5A, KDM5B, KDM5C, KDM5D, KDM6A,
KHDRBS1, KHDRBS2, KHK, KHSRP, KIF17, KIF18A, KIF20B, KIF22, KIF23, KIF2A, KIF2C, KIF3B, KIFAP3, KIFC3, KIN, KIRREL2, KLF11, KLF12, KLF13, KLF16, KLF3, KLF4, KLF6, KLF7, KLF8,
KLF9, KLHDC2, KLHL15, KLHL7, KMT2A, KMT2B, KMT2C, KMT2D, KMT5B, KNL1, KNTC1, KPNA1, KPNA3, KPNA4, KPNA5, KPNA6, KPNB1, KPTN, KRABD2, KRABD3, KRI1, KRT18, KRT222, KRT23, KRT87P,
KSR1, L3MBTL2, L3MBTL3, L3MBTL4, LACTB, LAGE3, LALBA, LANCL2, LARP1, LATS2, LBH, LBX1, LCOR, LCORL, LDB2, LEMD1, LEMD3, LENEP, LGALS1, LGALS14, LGALS3, LGALS4, LGALS8, LGALSL, LHX1,
LHX2, LHX3, LHX4, LHX5, LHX6, LHX9, LIG3, LIG4, LIMK1, LIMK2, LIMS1, LIN9, LINGO4, LITAF, LMCD1, LMNA, LMNB1, LMNB2, LMO4, LMO7, LMX1A, LOC102725016, LOC441488, LOC81691, LOX,
LOXL1, LPIN1, LPIN2, LPIN3, LPP, LRRC10, LRRC41, LRSAM1, LSM1, LSM3, LSM5, LSM6, LSM7, LSM8, LTB4R, LTB4R2, LTC4S, LUC7L, LUC7L2, LUC7L3, LUZP1, LUZP4, LY6G5B, LYAR, LYN,
LYPLA1, LZTR1, LZTS1, MAB21L1, MAB21L2, MACROH2A1, MACROH2A2, MAD1L1, MAD2L1BP, MAD2L2, MAF, MAF1, MAFA, MAFB, MAFF, MAFG, MAFK, MAGEA10, MAGEA11, MAGEA4, MAGEC1, MAGED1, MAGED4B, MAGI3, MAGOH,
MAK, MALT1, MAMDC4, MAML1, MAML2, MAML3, MANF, MAP1A, MAP1LC3A, MAP1LC3B, MAP2K2, MAP2K3, MAP2K4, MAP2K5, MAP2K6, MAP2K7, MAP3K11, MAP3K14, MAP3K2, MAP3K20, MAP3K3, MAP3K5, MAP3K7, MAP3K7CL, MAP4K4,
MAP7, MAP7D1, MAPK1, MAPK10, MAPK11, MAPK12, MAPK14, MAPK3, MAPK4, MAPK6, MAPK7, MAPK8, MAPK8IP1, MAPK9, MAPKAP1, MAPKAPK2, MAPKAPK3, MAPKAPK5, MAPRE2, MAPRE3, MAPT, MARCHF8, MARS1, MAT2B, MATK,
MATR3, MAX, MAZ, MBD1, MBD2, MBD3, MBD3L1, MBD4, MBD5, MBIP, MBNL1, MBNL2, MBP, MCFD2, MCL1, MCM10, MCM2, MCM3, MCM3AP, MCM4, MCM5, MCM6, MCM7, MCM8, MCRS1,
MDC1, MDFI, MDFIC, MDK, MDM2, MDM4, MDN1, MECOM, MECP2, MECR, MED1, MED12, MED13, MED14, MED15, MED16, MED21, MED22, MED23, MED25, MED26, MED27, MED28, MED6, MED8,
MEF2A, MEF2C, MEF2D, MEFV, MEIG1, MEIS1, MEIS2, MEIS3, MEN1, MEOX1, MEOX2, METTL3, MFGE8, MGA, MGMT, MIB2, MID1, MIDEAS, MIDN, MIER1, MIER3, MINPP1, MIOS, MIS12, MIS18BP1,
MITF, MIXL1, MKI67, MKKS, MKNK1, MKNK2, MKRN3, MKX, MLF1, MLH1, MLH3, MLKL, MLLT1, MLLT10, MLLT3, MLLT6, MLX, MLXIPL, MNAT1, MNS1, MNT, MNX1, MOB1B, MOB2, MOB3A,
MOCS1, MORC1, MORC3, MORC4, MORF4, MORF4L1, MORN4, MPG, MPHOSPH10, MPHOSPH8, MPO, MPP1, MRE11, MRFAP1, MRM2, MRNIP, MROH8, MRPL40, MRTFA, MRTFB, MS4A3, MSANTD4, MSC, MSH2, MSH3,
MSH5, MSL3, MSN, MSRB2, MSX1, MT1A, MT1X, MT3, MTA1, MTA2, MTA3, MTCP1, MTF1, MTF2, MTMR2, MTMR3, MTOR, MTPN, MTREX, MTUS1, MUC1, MUSTN1, MUTYH, MVP, MX1,
MX2, MXD4, MXI1, MYB, MYBBP1A, MYBL1, MYBL2, MYC, MYCBP, MYCBP2, MYCL, MYCN, MYCT1, MYD88, MYEF2, MYH11, MYH9, MYO18A, MYO18B, MYO1B, MYO6, MYO9B, MYOCD, MYOD1, MYOF,
MYPN, MYPOP, MYSM1, MYT1, MYT1L, MZF1, NAA10, NAA15, NAA20, NAA38, NAB1, NACA, NACC1, NAIP, NANOG, NANOGNB, NAP1L2, NAP1L3, NAP1L4, NARF, NASP, NAT10, NAT9, NAV1, NAV3,
NBEA, NBN, NCALD, NCAPD2, NCAPD3, NCAPG, NCAPH, NCBP1, NCF4, NCK2, NCKIPSD, NCOA1, NCOA2, NCOA3, NCOA5, NCOA6, NCOA7, NCOR1, NCOR2, NDC1, NDC80, NDE1, NDN, NDP, NDRG1,
NDUFA13, NDUFAF3, NDUFS7, NDUFS8, NECAB3, NECAP2, NEDD4, NEDD8, NEDD9, NEIL1, NEIL2, NEK1, NEK11, NEK3, NEK6, NEK9, NELFA, NELFB, NELFCD, NELFE, NEMF, NES, NET1, NEURL1, NEUROD4,
NEUROD6, NEUROG3, NF2, NFAT5, NFATC1, NFATC2, NFATC3, NFATC4, NFE2, NFE2L3, NFIA, NFIB, NFIC, NFIL3, NFIX, NFKB1, NFKBIA, NFKBIB, NFKBIE, NFKBIZ, NFS1, NFU1, NFX1, NFYA, NFYB
